# MP_ABNORMAL_BEHAVIORAL_WITHDRAWAL_RESPONSE

Organism: Mus musculus
Source: MSigDB 2026.2.Mm, Mammalian Phenotype Ontology

anomaly in the intensity, duration, or type of behaviors displayed after discontinuation of an addictive substance

Members (11):
- Cnr1 (cannabinoid receptor 1)
- Drd3 (dopamine receptor D3)
- Calca (calcitonin/calcitonin-related polypeptide, alpha)
- Gria1 (glutamate receptor, ionotropic, AMPA1 (alpha 1))
- Gpr139 (G protein-coupled receptor 139)
- Oprm1 (opioid receptor, mu 1)
- Creb1 (cAMP responsive element binding protein 1)
- Rgs4 (regulator of G-protein signaling 4)
- Prlhr (prolactin releasing hormone receptor)
- Crhr1 (corticotropin releasing hormone receptor 1)
- Mpdz (multiple PDZ domain crumbs cell polarity complex component)

Exact source: MP:0009774
